Set: KLK5
Species: Homo sapiens
Database: Enrichr library BioPlex 2017
Set type: proteins that physically interact with the named protein or belong to its complex
Resource: http://bioplex.hms.harvard.edu/

Genes (30):
- AP3S1 (adaptor related protein complex 3 subunit sigma 1)
- ARSA (arylsulfatase A)
- CCND3 (cyclin D3)
- CERCAM (cerebral endothelial cell adhesion molecule)
- CFAP298 (cilia and flagella associated protein 298)
- COX11 (cytochrome c oxidase copper chaperone COX11)
- CPNE1 (copine 1)
- DENND11 (DENN domain containing 11)
- EME1 (essential meiotic structure-specific endonuclease 1)
- FCSK (fucose kinase)
- FRAS1 (Fraser extracellular matrix complex subunit 1)
- FTH1 (ferritin heavy chain 1)
- ITGB5 (integrin subunit beta 5)
- LOXL2 (lysyl oxidase like 2)
- LRP6 (LDL receptor related protein 6)
- MCM8 (minichromosome maintenance 8 homologous recombination repair factor)
- METTL13 (methyltransferase 13, eEF1A N-terminus and K55)
- MKS1 (MKS transition zone complex subunit 1)
- MT-ND1 (mitochondrially encoded NADH dehydrogenase 1)
- NAT2 (N-acetyltransferase 2)
- OS9 (OS9 endoplasmic reticulum lectin)
- PASK (PAS domain containing serine/threonine kinase)
- PCDH7 (protocadherin 7)
- PI4KA (phosphatidylinositol 4-kinase alpha)
- POLE2 (DNA polymerase epsilon 2, accessory subunit)
- TUBA1A (tubulin alpha 1a)
- TUBA4A (tubulin alpha 4a)
- TUBB3 (tubulin beta 3 class III)
- TUBB8 (tubulin beta 8 class VIII)
- ZNG1A (Zn regulated GTPase metalloprotein activator 1A)
